mmu-miR-3086-3p
Mus musculus, Enrichr library miRTarBase 2017

Set type: experimentally supported targets of a microRNA
Resource: http://mirtarbase.mbc.nctu.edu.tw/

Genes (17):
- Cadm2 (cell adhesion molecule 2)
- Ccdc82 (coiled-coil domain containing 82)
- Glrx2 (glutaredoxin 2)
- Isg15 (ISG15 ubiquitin-like modifier)
- Maoa (monoamine oxidase A)
- N4bp1 (NEDD4 binding protein 1)
- Nkain3 (Na+/K+ transporting ATPase interacting 3)
- Nol12 (nucleolar protein 12)
- Nr2f2 (nuclear receptor subfamily 2, group F, member 2)
- Oxsm (3-oxoacyl-ACP synthase, mitochondrial)
- Phf14 (PHD finger protein 14)
- Plxnc1 (plexin C1)
- Pramel12 (PRAME like 12)
- Prkca (protein kinase C, alpha)
- Slc5a3 (solute carrier family 5 (inositol transporters), member 3)
- Ybey (ybeY metallopeptidase)
- ZNF253
